# ARGFX (arginine-fifty homeobox)

Organism: Homo sapiens
Source: ChEA3 tissue library, innate immunity
Content: genes co-expressed with the factor in samples of this tissue

Co-expressed genes (300):
DEUP1, RPS15AP16, AC004076.7, SHCBP1L, RP3-415N12.1, RP11-259P15.1, PPIAL4E, RPL18P10, KCNK12, H4C10P, AC066692.3, RP11-795A2.3, RP11-795A2.2, AIFM1P1, CTC-457E21.4, AC004941.5, RP4-800O15.3, RP11-972P1.8, AC068724.1, MYBPC1, KB-1205A7.1, NDUFAF4P4, RP1-131F15.2, MYRFL, RP5-1106H14.1,
AC008264.4, ALG1L3P, RP11-293B20.2, FAM170A, MAGEA9B, RP11-176H8.3, RP11-8P13.1, TERF1P5, NDUFA3P1, LRIT2, RP3-405J10.5, RP11-330C7.3, GREP1, CH507-152C13.4, SLC25A15P5, RP11-114F3.5, RPL7P25, RP11-177A2.5, CTD-2017C7.3, LEAP2, RP11-39E3.4, RP11-382B18.3, CRYZP1, YWHAEP7, GPR52,
SFTPA2, HMGB3P22, CTB-102L5.4, RP11-631M21.7, DPY19L1P2, RP11-578F21.1, UPF3AP3, ZNF563, PDCD5P2, FAM32BP, RP11-10K17.3, OR7E97P, FMO6P, SFXN4, B3GALNT1P1, EXTL1, TUBA5P, CYP4F60P, AL355480.4, ST7, RPL9P30, HNRNPA1P64, GAPDHP62, AC016894.1, RPL7P26,
RP11-1415C14.3, UPK3BP1, TTLL6, SPINK2, FAM227B, ANKRD20A4P, AC007881.4, ZC3HAV1L, RP11-151F5.2, EFL1P1, CLNK, RP11-298A10.1, MARCHF10, RPL29P33, RPL17P22, MRPL30P1, CYP4F32P, TTC3P1, CLDN18, KATNA1, UCN, MARK2P8, RP11-408I18.9, SERBP1P1, AC133965.1,
FAM241B, AMD1P3, TPI1P3, RP11-265B8.5, ARL2BPP10, CYP4F9P, AC007967.2, KRT6C, MGAT2P2, REG3G, RP11-521D12.4, RGS21, MGAT2P1, RHEBP3, LGALS13, NDUFA3P3, BOLA3P4, HMGB1P48, CTD-2206G10.2, RP11-48O20.5, RP1-182O16.2, RP11-502F1.2, RP11-481K16.2, TPRKBP2, PWWP2AP1,
RP11-4K3__A.3, AL022344.2, DUTP1, HMGN1P15, NDUFB4P2, ENPP7P14, ORC3, GIMAP3P, MAGEB3, HMGB1P37, RP11-122L4.2, ZNF511-PRAP1, PAX4, LA16C-13E4.3, SPHAR, CBX3P4, GOLGA2P4, YBX1P4, INSYN2B, AC093063.2, FAM25BP, AC124914.3, MTCO1P51, NPM1P23, RP11-484D2.3,
RP11-454F8.2, MROH3P, NACAP2, RP11-588L15.1, S100A11P1, REXO1L12P, CYP4F62P, BIN2P1, ACTP1, C19orf73, RP11-40C6.2, HARBI1, ATP13A5, RP11-82O19.2, HIF3A, MTERF1, C9orf153, KRT18P55, NKPD1, RAD51B, PBOV1, CYP2F2P, RP11-286H14.4, ZNF485, LDHC,
GPR31, RP11-77K12.7, RP4-764D2.1, OVCH2, PPIAP19, WNT4, KRT8P33, ATP5MFP6, ELOCP19, TECTA, RP11-397E7.1, RP11-80I15.1, GAGE2E, RP11-296P7.4, PRAMEF1, RP11-1029M24.1, RP11-457M11.6, C17orf100, ELF5, MISP, ZNF816, TMEM253, RP11-125H8.1, CYP2W1, AC023491.2,
STPG4, XDH, AC145141.1, TRDN, DND1, CEACAM3, CTD-2647E9.1, RP11-114G11.3, CD200R1L, AC007229.3, RP5-1021I20.4, AC069282.6, MYADML, ENPP7P2, IQCB2P, RP11-814E24.3, MORC1, KATNBL1P1, ZNF514, PPP1R42, LDHBP1, SLC16A12, ASS1P12, AC002400.1, RP11-548H18.2,
DCLRE1C, PHB1P19, GRM4, TPTEP1, CHRNA9, ANKRD34C, RP11-325E14.5, ALG1L2, RPSAP6, NPIPB8, CLEC9A, PFN1P8, RPL29P14, PIK3C2G, RP11-187C18.3, ZNF700, RP11-644F5.10, CDK4P1, RP11-497H16.5, GUSBP9, RP11-27I1.4, ACTG1P23, COPS7A, RP11-798G7.4, HCFC2,
NPM1P50, ABCG5, RP11-260N14.1, CTD-2547E10.3, RPL10P14, GTF3C2, NOSTRIN, TAF9BP1, STRA6, HNRNPLP2, CTSE, AC139085.2, AC005517.3, HNRNPA3P8, SMIM18, RBM22P4, GPN1, GALNT15, OR7E47P, RP11-77K12.5, RP11-124L9.1, AMIGO3, RP11-1079J22.1, RP11-995C19.2, RP4-673D20.3,
NPFFR2, AC104451.2, RPL35P1, MYOZ3, USP40, PAH, RP11-266L9.1, RP11-193H5.2, REXO1L6P, TMEM101, IAPP, ALDOAP2, INSL6, RP1-27O5.3, AC004453.8, APOF, RP5-1041C10.3, AC090804.1, FAR2P3, GOT2P3, USP32P3, ZNF812P, PLEKHM3, RPS19P3, THAP12P7
